RPSA
Homo sapiens, miEAA, miRTarBase mature

microRNAs (13):
- hsa-let-7a-5p
- hsa-let-7b-5p
- hsa-let-7e-5p
- hsa-miR-107
- hsa-miR-1227-3p
- hsa-miR-132-3p
- hsa-miR-16-5p
- hsa-miR-17-5p
- hsa-miR-22-3p
- hsa-miR-25-3p
- hsa-miR-3200-3p
- hsa-miR-615-3p
- hsa-miR-769-3p
